L-ascorbic acid biosynthetic process
Pseudomonas aeruginosa PAO1, Gene Ontology annotations

The chemical reactions and pathways resulting in the formation of L-ascorbic acid; L-ascorbic acid ionizes to give L-ascorbate, (2R)-2-[(1S)-1,2-dihydroxyethyl]-4-hydroxy-5-oxo-2,5-dihydrofuran-3-olate, which is required as a cofactor in the oxidation of prolyl residues to hydroxyprolyl, and other reactions.

Identifier: GO:0019853
Synonyms: ascorbate biosynthesis; ascorbate biosynthetic process; L-ascorbic acid anabolism; L-ascorbic acid biosynthesis; L-ascorbic acid formation; L-ascorbic acid synthesis
Parent terms: is a L-ascorbic acid metabolic process; is a water-soluble vitamin biosynthetic process; is a monosaccharide biosynthetic process; is a carboxylic acid biosynthetic process; is a lactone biosynthetic process
Aspect: biological process
Evidence codes: IBA biological aspect of ancestor

Genes annotated directly (1):
- PA5327 (oxidoreductase): involved in, IBA
